Organism: Homo sapiens
Source: ChEA3 tissue library, other lower GI
Content: genes co-expressed with the factor in samples of this tissue

Co-expressed genes (300):
PBX2 SENP3 BCL2L2 DCAF8 MAU2 ZNF384 SUN1 DLST SEC24C NPIPA1 GNB1 GTPBP2 RUSF1 ZC3H7B ATXN2L TRPC4AP SEPTIN8 CALCOCO1 CHTF8 LENG8 AKAP17A SNX1 AC138969.4 HNRNPUL2-BSCL2 KMT2D
ARHGEF11 HNRNPUL2 PEX5 DDX42 SLC35E2B TFDP1 KHNYN EEF2 CASC3 NCSTN CTDSP2 USP19 PYGO2 FAM168B MLLT6 ARHGEF7 CPSF7 MAT2A CNOT12 BRD1 MAST2 HNRNPL UBE2Q1 TENT4A APH1A
MAN2C1 LDB1 MKRN1 MAML1 ERLIN1 GPR107 GCN1 SRCAP HDGF RP11-958N24.1 PPP2CB DAZAP2 ACLY POLG TSNARE1 MINK1 ARAP1 KLF13 ACIN1 PKD1P1 PNMA1 CRAMP1 HARS2 WDR6 MFN2
NAXD CTSZ CTTN KDM5C STX16 ANKRD52 SNRNP70 USF1 HERC2P2 GANAB ISY1-RAB43 APP RP11-45M22.4 YWHAH ADD1 RGP1 CHMP4B HNRNPF DDX39B RAF1 DIDO1 SRRM2 FAM120A ERGIC1 PLCG1
ITPR3 GABBR1 DHX38 OSBP TSPOAP1 IST1 TAOK2 PAN2 CMTR1 SRSF5 SLC39A7 NOP9 RPL23AP42 TXNDC5 TSC22D1 ARHGEF1 SMG5 RP11-1212A22.4 WASH5P STAT5B TGOLN2 EWSR1 FAM219A EHBP1L1 LASP1
FLII CCAR2 ACTG1 POM121 EIF2AK1 UBE2Z UBP1 SRPRA LSM14B ENGASE SNX3 FAM156A U2AF2 CAPN2 TRIM25 TMEM248 CICP3 BRPF3 ZNF862 TMEM184B PHF2 ZMIZ1 CYFIP1 QRICH1 TRAPPC14
RBM33 DNAJC11 PI4KA NRBP2 NPTN CYTH3 BECN1 VEGFA RP11-434D2.10 TMEM94 INTS3 PRRC2B CALML6 REPIN1 SAP30L LARP1 HNRNPA1 CTC-435M10.3 ZDHHC3 NSUN2 TFG SRSF9 NEK9 LRIG1 HIBADH
PCNX3 B4GALT5 WDR1 ATXN1L DDX23 MAPRE1 PABPC1 SF3A1 CUL4A SUN2 ZNF740 CTNND1 RNF44 SNRNP200 MTMR4 CDK5RAP3 RIPK1 SYNGAP1 PRPF8 STAT6 DVL3 MTA2 SNX33 AC096582.9 CS
NISCH CEP170B DCAF12 AKAP8L KB-1269D1.8 RPA1 MLLT1 ADAR AMFR GGA3 SARAF LPCAT4 SH2B2 ANAPC2 PRRC2A AC093162.5 RCC2 IARS2 RP11-1212A22.1 ARCN1 ASXL1 ARHGEF17 RTL6 RP11-22B23.2 RBBP7
TMEM43 UBE2CP2 EIF4EBP2 GRB10 COPA DAB2IP CCNL2 SKI NFE2L1 DCAF5 BTN2A1 TAF15 ADIPOR2 MIB2 LTAP1 SIN3B CICP14 PIEZO1 SEC31B RP11-242D8.3 TRAF3 ZCCHC14 ALDH9A1 FUBP3 SETD1B
SBF1 CERK GSE1 M6PR MGAT4B CAP1 DOT1L NDST1 RP11-514P8.6 CDK9 NSF RRAGA NBR1 MATCAP1 PHC1 AC006449.1 AC006449.2 MTFR1L ADCY6 AHSA2P LETMD1 ILRUN JADE2 ELF4 POFUT2
PIGG COPG1 OCRL KCTD15 EIF2B1 HNRNPH2 ACAP3 HGSNAT CAT NCOA5 INPPL1 TATDN2 SNX19 MSL1 SLC26A6 TP53INP2 UQCRC2 KANSL3 BSDC1 TSSK5P AGRN PKD1 WDR37 RAI1 ABCA2

Transcription factor: MBD1 (methyl-CpG binding domain protein 1)
